Phenotype: abnormally increased number of goblet cell
Species: Xenopus tropicalis
Database: Xenbase phenotype annotations
Description: The presence of an increased number of goblet cell.
Identifier: XPO:0130977
Synonyms: Extra goblet cell

Genes whose perturbation gives this phenotype (1):
- dlg5 (discs large homolog 5): morpholino injection PMID:32631816
